Set: MYBL2
Organism: Homo sapiens
Source: Harmonizome dataset ChEA Transcription Factor Targets
Set type: transcription factor
Association: target gene-transcription factor associations from low-throughput or high-throughput transcription factor functional studies
Measurement: association by data aggregation
v-myb avian myeloblastosis viral oncogene homolog-like 2. The protein encoded by this gene, a member of the MYB family of transcription factor genes, is a nuclear protein involved in cell cycle progression. The encoded protein is phosphorylated by cyclin A/cyclin-dependent kinase 2 during the S-phase of the cell cycle and possesses both activator and repressor activities. It has been shown to activate the cell division cycle 2, cyclin D1, and insulin-like growth factor-binding protein 5 genes. Two transcript variants encoding different isoforms have been found for this gene. [provided by RefSeq, Jul 2013] (NCBI Entrez Gene Database, 4605)
Link: http://www.ncbi.nlm.nih.gov/gene/4605

Genes (1963):
AARD, AARS1, ABCA1, ABCB5, ABCB6, ABCC4, ABCE1, ABCF3, ABCG2, ABT1, ACADVL, ACAP1, ACAT1, ACAT2, ACIN1, ACO2, ACOXL, ACP2, ACP6, ACP7, ACSBG2, ACSL5, ACSS2, ACSS3, ACTB,
ACTR10, ACTR2, ACTR3, ACTRT3, ACYP1, ADAM12, ADAM23, ADAMTS10, ADAT1, ADGRE5, ADIPOR2, ADRB3, AEBP1, AFF1, AFMID, AFTPH, AGAP2, AGBL5, AGER, AGGF1, AGRP, AHDC1, AHSA1, AIF1, AIFM1,
AIMP2, AIRIM, AKAP1, AKAP12, ALG13, ALG14, ALG3, ALKBH2, ALOXE3, ALX3, ALYREF, AMH, AMT, ANAPC10, ANAPC11, ANAPC5, ANKRD17, ANKRD34A, ANKRD60, ANLN, ANO8, ANP32E, ANXA11, ANXA5, AOPEP,
AP1S1, AP2A1, AP2B1, AP2M1, AP3S2, APBB2, APOBEC2, APOC1, APOC2, APOE, AQR, ARF6, ARHGAP11A, ARHGAP12, ARHGAP19, ARHGAP9, ARHGEF17, ARHGEF39, ARHGEF40, ARID1A, ARID3B, ARID5B, ARIH1, ARIH2, ARL2,
ARL5C, ARL6, ARL6IP1, ARL6IP5, ARL6IP6, ARMH3, ARPC2, ARPC5L, ARRDC3, ARX, ASF1B, ASTE1, ASXL1, ATAD3A, ATAT1, ATF1, ATF6, ATF7IP, ATG16L1, ATG7, ATL3, ATP11B, ATP13A1, ATP5F1A, ATP5F1B,
ATP5MG, ATP6V0A2, ATP6V0D1, ATP6V1A, ATPSCKMT, AURKA, AURKAIP1, AURKB, AUTS2, AXIN2, AXL, B4GALT6, BAG1, BARHL1, BARHL2, BAZ1B, BAZ2A, BCAR1, BCAS2, BCAT2, BCKDHA, BCL11A, BCL2, BCL2L11, BCL6,
BCL7B, BDH2, BDNF, BECN1, BEST1, BIN1, BIRC2, BIRC6, BLCAP, BLOC1S5, BLOC1S6, BLVRB, BMERB1, BNIP3L, BORA, BORCS6, BRAT1, BRD2, BRD4, BRD8, BRIX1, BRK1, BTF3L4, BTK, BUB1B,
BUB3, C11orf52, C14orf119, C17orf75, C18ORF21, C1orf53, C1QL4, C2CD2L, C3orf18, C3orf62, C4orf36, C5orf22, C7orf25, CA9, CAAP1, CABLES2, CACHD1, CADM4, CALHM2, CALM2, CALU, CAMK2N2, CAMSAP3, CAND2, CAPRIN1,
CAPRIN2, CAPS2, CAPZA1, CARF, CASP3, CASP8AP2, CAST, CATSPERG, CBFA2T2, CBLL1, CBX1, CBX3, CBX4, CBX5, CBX7, CCDC106, CCDC14, CCDC157, CCDC171, CCDC191, CCDC28B, CCDC6, CCDC77, CCNB1, CCNB2,
CCNB3, CCND1, CCND3, CCNG1, CCNL1, CCNL2, CCR4, CCT3, CCT5, CCT6B, CD22, CD24, CD4, CD68, CD79A, CDC20, CDC23, CDC25C, CDC26, CDC42EP4, CDC50A, CDCA2, CDCA3, CDCA8, CDIN1,
CDK1, CDK12, CDK19, CDK2AP1, CDK5RAP2, CDK6, CDK7, CDK8, CDKL3, CDYL, CELSR2, CENATAC, CENPE, CENPH, CENPL, CENPN, CENPP, CENPT, CENPU, CENPV, CEP57, CEP57L1, CEP68, CEP76, CEP97,
CETN3, CFAP141, CFAP43, CFAP45, CHAF1B, CHCHD4, CHD4, CHD7, CHFR, CHMP2A, CHMP3, CHMP5, CHORDC1, CHRNA9, CHRNB1, CHSY1, CIP2A, CIT, CITED2, CKAP2L, CKS1B, CKS2, CLCC1, CLDN14, CLK4,
CLN5, CLP1, CLPTM1, CLTC, CMC1, CMPK1, CMSS1, CMTM6, CNBP, CNN2, CNOT10, CNOT4, CNOT6L, CNPPD1, CNTD1, CNTNAP2, CNTROB, COA3, COASY, COG4, COL16A1, COL27A1, COMMD5, COPS5, COPS6,
COPS7A, COX20, COX4I1, COX5A, COX6B2, COX7A2, CPPED1, CPSF3, CPSF4L, CPT1A, CRBN, CREBL2, CRIPTO, CRK, CRLF1, CRTAP, CSDE1, CSPP1, CSTF1, CTC1, CTDNEP1, CTNNA3, CTSS, CTXN1, CUBN,
CUL4B, CUL5, CUTA, CUX1, CUX2, CYP51A1, DAPK3, DARS2, DBF4, DBI, DBNL, DCAF11, DCAF8, DCLRE1C, DCPH1, DCTN5, DDB2, DDX19B, DDX21, DDX24, DDX28, DDX39A, DDX3Y, DECR1, DENND1B,
DENND2C, DEPDC1, DERA, DET1, DGKA, DHODH, DHRS3, DHX35, DHX36, DHX9, DIDO1, DIP2B, DIPK2A, DIS3, DIXDC1, DKK1, DLG2, DLGAP5, DLL3, DMRT2, DMRTA2, DMTF1, DNAAF10, DNAH10, DNAH2,
DNAJA1, DNAJA2, DNAJB13, DNAJB14, DNAJB6, DNAJC10, DNAJC14, DNAJC21, DNAJC27, DNAJC4, DNAJC7, DNM1L, DNMT3A, DNTTIP1, DOHH, DPAGT1, DPF2, DPH7, DPPA2, DPPA4, DPY30, DRC9, DROSHA, DSCR8, DSP,
DTWD1, DUS2, DUSP12, DVL2, DYNC1LI1, DYNC2I2, DZIP3, E2F7, EAPP, ECE2, ECHS1, ECT2, EED, EEF1A1, EEF1G, EEF2, EFCAB11, EFNA3, EFNA5, EFNB3, EID2, EIF1AX, EIF2AK1, EIF4A1, EIF4A2,
EIF4ENIF1, ELAVL1, ELF1, ELOVL1, ELP1, EMC4, EMC8, EMP3, EMX1, EMX2, EMX2OS, ENAH, ENOPH1, ENPP3, ENTPD3, EOMES, EP300, EPCAM, EPHA2, EPM2AIP1, EPOP, EPOR, EPS15, ERAS, ERI1,
ERMP1, ERN2, ESR2, ESRP2, ESX1, EXOSC10, EXOSC5, EXT2, EZH2, FAM162A, FAM185A, FAM216A, FAM216B, FAM53B, FAM53C, FAM76B, FAM78B, FANCD2, FANCD2OS, FANCG, FANCM, FASTKD4, FAU, FBXL18, FBXL22,
FBXO15, FBXO16, FBXO43, FBXO8, FBXW2, FEM1C, FFAR1, FFAR3, FGD1, FGD3, FGF11, FGF18, FGR, FHIP2A, FIG4, FIRRM, FKBP10, FKBP14, FKBP2, FKBP3, FKBP7, FKRP, FLAD1, FLII, FLOT1,
FLRT3, FLT3LG, FMC1, FNBP4, FNTA, FOXA2, FOXB1, FOXC1, FOXD3, FOXM1, FOXN2, FOXP3, FRAT1, FRG1, FRMD8, FTH1, FUBP3, FUZ, FYRD1, FZD5, FZR1, G2E3, G3BP2, GAB1, GABARAP,
GABPB2, GADD45B, GAL3ST4, GALK1, GALNT4, GANAB, GANC, GARIN5B, GARRE1, GART, GATA3, GATA6, GCLM, GCM1, GCN1, GCNT2, GDPD1, GEMIN4, GEMIN6, GEN1, GFY, GGCX, GGT7, GHRL, GID8,
GLA, GLG1, GLI1, GLIPR1L1, GLIS3, GLMP, GLOD4, GMFB, GNA15, GNAS, GNAS-AS1, GNB3, GNL3L, GOLGA1, GOLGA7, GOLT1B, GPBP1L1, GPN2, GPN3, GPR162, GPX1, GRB7, GRHL2, GRIN3B, GSG1,
GSTA4, GSTP1, GSTT2, GSX1, GTF2A1, GTF2B, GTF2F2, GTPBP10, GTPBP3, GTSE1, GUCD1, GZF1, H1-2, H1-3, H1-4, H1-5, H2AC1, H2AC11, H2AC12, H2AC13, H2AC14, H2AC20, H2AC21, H2AC4, H2AC6,
H2AC7, H2AC8, H2AX, H2AZ1, H2AZ2, H2BC1, H2BC11, H2BC12, H2BC13, H2BC14, H2BC17, H2BC21, H2BC3, H2BC4, H2BC6, H2BC7, H2BC8, H2BC9, H2BP2, H3-3A, H3-3B, H3C1, H3C10, H3C11, H3C2,
H3C3, H3C4, H3C6, H3C7, H3C8, H4C1, H4C14, H4C2, H4C4, H4C6, H4C8, H4C9, H6PD, HACD2, HAS2, HAT1, HAUS1, HBEGF, HDAC2, HDAC6, HDGF, HEATR6, HELB, HELLS, HEMK1,
HEMK2, HERC1, HES1, HES7, HIF3A, HINFP, HINT1, HIP1R, HMBS, HMGB2, HMMR, HMX2, HNF1A, HNRNPA1, HNRNPA2B1, HNRNPAB, HNRNPDL, HNRNPH1, HNRNPH2, HNRNPL, HNRNPUL1, HNRNPUL2, HORMAD1, HORMAD2, HOXA2,
HOXA3, HOXA6, HOXA7, HOXA9, HOXD10, HOXD11, HOXD12, HOXD13, HOXD9, HS3ST2, HS3ST6, HSD17B1, HSD17B14, HSD17B6, HSP90AA1, HSP90AB1, HSP90B1, HSPA1A, HSPA1L, HSPA8, HSPA9, HSPBAP1, HSPD1, HSPE1, HYAL1,
HYAL2, HYPK, IBTK, ID1, IDH1, IDH3B, IER5, IFITM1, IFITM2, IFITM3, IFT20, IFT52, IFT80, IGF2BP1, IGFBP2, IGFBP6, IGH, IGK, IKZF3, IKZF4, IL17RD, IL1A, IL23A, IL6ST, ILF3,
IMP3, IMPA2, INCENP, INHBE, INPP5F, INSIG1, INSM1, INTS10, INTS15, INTS3, INTS4, INTS5, IPO7, IQCC, IQCE, IRF2, IRF9, ISCU, ISG20L2, ITGB1BP1, IVNS1ABP, JAM2, JARID2, JPH2, JSRP1,
KANK3, KARS1, KAT6A, KAT6B, KAT7, KATNA1, KATNAL2, KATNBL1, KAZALD1, KBTBD12, KCNA7, KCNAB3, KCND3, KCNIP2, KCNJ10, KCNJ2, KCNJ4, KCNK13, KCNK6, KCNK9, KCNRG, KCTD11, KCTD13, KCTD9, KDELR3,
KDM4C, KDM5A, KDM5B, KDM6B, KDM8, KDSR, KGD4, KHDC3L, KHDRBS1, KIAA0586, KIAA1143, KIF11, KIF15, KIF17, KIF18A, KIF18B, KIF20A, KIF20B, KIF22, KIF23, KIF2C, KIF3B, KLF5, KLF6, KLF7,
KLF9, KLHDC4, KMT2A, KMT2C, KMT5A, KMT5C, KNDC1, KNL1, KNTC1, KPNA1, KPNA2, KRCC1, KRT15, KRT19, L1TD1, LAG3, LAGE3, LAMA1, LAMB2, LAMTOR3, LAMTOR4, LARGE1, LASP1, LBR, LBX1,
LCN2, LDLRAD4, LEFTY2, LENEP, LHX1, LHX5, LHX8, LHX9, LIFR, LIG3, LILRB3, LIN7B, LIPH, LIPT1, LLGL1, LMBR1, LMBRD2, LMF2, LMLN, LMNB2, LMTK1, LMX1B, LOC100507656, LOC101929327, LOC102288414,
LONRF3, LPCAT3, LRFN5, LRP1, LRP5, LRRC2, LRRC40, LRRC58, LRRC8D, LRRIQ1, LRWD1, LSM2, LTA4H, LTAP1, LUZP1, LYRM7, M6PR, MADD, MAFB, MAGOHB, MAN1B1, MANBAL, MAP2K7, MAP3K10, MAP4K4,
MAPKBP1, MARCKS, MARF1, MARS1, MARS2, MAT2A, MAT2B, MATR3, MAX, MAZ, MBOAT1, MBOAT7, MCL1, MCM3, MCM7, MCMBP, MCOLN1, MDC1, MDM4, MDN1, MECOM, MED1, MED15, MED19, MED21,
MED25, MED26, MED29, MEIG1, MEIS1, MEPCE, MEST, METTL15, METTL17, METTL18, METTL3, METTL4, MEX3C, MFAP1, MFRP, MFSD8, MGA, MGAT1, MGRN1, MID1IP1, MIEF2, MIEN1, MIF, MIGA1, MINDY1,
MIR106B, MIR150, MIR15B, MIR16-2, MIR25, MIR301A, MIR335, MIR484, MIR93, MIS18BP1, MITD1, MIX23, MKRN1, MLC1, MLH1, MLH3, MLLT10, MLLT11, MLX, MMAB, MMACHC, MNT, MOAP1, MOB1B, MOBP,
MOG, MON2, MORC1, MORC3, MORF4L2, MOV10, MOV10L1, MPDU1, MPHOSPH8, MPL, MPLKIP, MPND, MROH7, MRPL18, MRPL24, MRPL36, MRPL39, MRPL41, MRPL45, MRPL49, MRPL51, MRPL57, MRPS18B, MRPS21, MRPS30,
MSRB1, MSX1, MTERF1, MTF2, MTMR12, MTNAP1, MTO1, MTOR, MTPN, MTSS1, MVB12A, MVK, MXD4, MYBL2, MYBPHL, MYCN, MYL12A, MYL12B, MYLIP, MYNN, MYO1C, MYO5A, MYO9A, MZF1, MZT1,
NAA25, NAA50, NAA80, NAB2, NABP1, NABP2, NAGA, NAGLU, NANOG, NAT10, NAT14, NCAPD2, NCAPH2, NCLN, NDC80, NDE1, NDEL1, NDOR1, NDUFA6, NDUFA7, NDUFAF2, NDUFS6, NDUFV3, NEDD4, NEK11,
NEK8, NEMF, NETO1, NEUROD1, NFATC3, NFATC4, NFE2, NFE2L3, NFKBIE, NFKBIZ, NFS1, NFX1, NFYA, NHP2, NICN1, NID2, NIPBL, NKIRAS2, NKX2-2, NKX2-3, NKX3-2, NMRAL1, NNAT, NODAL, NOL11,
NONO, NOP2, NOP56, NOP58, NOPCHAP1, NPAS2, NPAS3, NPB, NPM1, NR1H3, NR2E1, NR2F1, NR5A1, NRDC, NREP, NRF1, NRROS, NSMAF, NSUN4, NT5C3B, NT5DC2, NTNG1, NTRK2, NUCKS1, NUCLEOLIN,
NUDCD2, NUDCD3, NUDT19, NUDT9, NUF2, NUP107, NUP155, NUP160, NUP58, NUP85, NUSAP1, NUTF2, NXNL1, NXPE3, NXPH4, NXT1, NXT2, OARD1, OCIAD1, ODF2L, OGN, OGT, OIP5, ORAI1, ORC2,
ORMDL2, OSBPL5, OTUD6B, OTX2, P3H3, P3H4, PA2G4, PAIP2, PAIP2B, PAK4, PAN2, PANK2, PANX3, PAOX, PAQR5, PARP1, PARP4, PARP6, PARP9, PATJ, PAX2, PAX5, PAX6, PBRM1, PCBP1,
PCDH10, PCDH19, PCDHG@, PCDHGA1, PCDHGA10, PCDHGA11, PCDHGA2, PCDHGA3, PCDHGA4, PCDHGA5, PCDHGA6, PCDHGA7, PCDHGA8, PCDHGA9, PCDHGB1, PCDHGB2, PCDHGB3, PCDHGB4, PCDHGB5, PCDHGB6, PCDHGB7, PCGF2, PCK2, PCNA, PCNP,
PCSK1N, PDCD11, PDCD5, PDCD7, PDCL, PDE4A, PDE4C, PDE6A, PDE8A, PDGFC, PDLIM1, PDLIM2, PDXDC1, PEBP1, PEF1, PERP, PES1, PEX12, PEX13, PFAS, PGAP6, PGS1, PHACTR1, PHACTR4, PHC1,
PHETA2, PHF1, PHF12, PHF20, PHF23, PHF5A, PHKG2, PHYKPL, PIAS4, PIF1, PIGM, PIGQ, PIKFYVE, PIM1, PISD, PITPNC1, PKD1L3, PKM, PLA2G6, PLAA, PLAGL1, PLCD4, PLEKHA3, PLEKHG2, PLEKHG3,
PLEKHO2, PLK1, PLXDC1, PLXNA3, PMEPA1, PML, PMS2, PNISR, PNLDC1, PNO1, PNPLA6, PNPLA7, POC1B, PODXL, POLA2, POLD2, POLH, POLN, POLR1A, POLR1F, POLR1H, POLR2G, POLR2J, POLR2K, POLR3A,
POLR3GL, POMT1, POU4F2, PPCDC, PPFIA3, PPIA, PPM1D, PPM1M, PPP1R10, PPP1R11, PPP1R14A, PPP1R14B, PPP1R35, PPP1R3F, PPP1R9A, PPP1R9B, PPP2R2A, PPP2R3A, PPP2R3C, PPP6R3, PRC1, PRDM14, PRDM16, PRDX1, PRDX6,
PRIM1, PRIMPOL, PRKAG1, PROCR, PRORP, PRP4K, PRPF3, PRPF39, PRPF4, PRPF40A, PRPSAP1, PRR11, PRR14L, PRR23A, PRRC2A, PRRC2B, PRUNE1, PSEN1, PSMA2, PSMA3, PSMA5, PSMB2, PSMB3, PSMC1, PSMC3IP,
PSMD12, PSMD5, PSMG2, PSRC1, PTBP3, PTCD3, PTCH1, PTCRA, PTGES2, PTH2, PTMS, PTP4A1, PTPN11, PTPN3, PUM3, PUS10, PUS3, PXN, PYCR2, PYGO2, PYM1, QRICH2, QTRT2, RAB1A, RAB26,
RAB27A, RAB33A, RAB34, RAB5A, RAB7A, RAB8A, RABEPK, RACGAP1, RAD1, RAD17, RAD23B, RAD51B, RAI14, RAMP2, RAN, RANBP9, RANGAP1, RAP2A, RAP2B, RASA4, RASSF1, RASSF3, RBFA, RBM12B, RBM15,
RBM25, RBM27, RBM3, RBM39, RBMS2, RBMX, RBPJ, RC3H2, RCC1, RDH11, RDM1, RECQL, REEP3, RELT, RESF1, RFC4, RFTN2, RFWD3, RFX5, RHEB, RHOA, RHOF, RIF1, RILPL1, RIMOC1,
RLBP1, RLIM, RMI2, RMND1, RMP64, RMRP, RNASE4, RNASEH1, RNF111, RNF19B, RNF26, RNF31, RNF4, RNF41, RNF6, RNU11, ROMO1, RPL13A, RPL14, RPL23, RPL23A, RPL24, RPL3, RPL31, RPL34,
RPL35, RPL35A, RPL36A, RPL37A, RPL39, RPL41, RPL7L1, RPL8, RPLP0, RPP14, RPRD2, RPS11, RPS12, RPS14, RPS19, RPS21, RPS23, RPS24, RPS25, RPS26, RPS28, RPS8, RPS9, RPUSD2, RRM1,
RRM2, RSRC2, RSU1, RTKN, RUBCN, RUMY1, RUNDC3A, RUNX1, RUNX2, RUVBL1, S1PR4, SAC3D1, SACK1D, SAE1, SALL1, SALL2, SARNP, SART3, SASS6, SCAF4, SCAMP1, SCAMP5, SCARA5, SCP2, SDF2,
SEC13, SEC23A, SEC23IP, SEC24C, SECISBP2, SEH1L, SELENBP1, SELENOH, SELENOK, SELENOT, SELENOV, SEMA4B, SEMA6A, SENP1, SENP3, SEPHS1, SERF2, SERPING1, SERTAD2, SERTAD3, SESN3, SET, SETX, SEZ6, SEZ6L2,
SF3A1, SF3A2, SF3B1, SF3B3, SFI1, SFMBT2, SFN, SFPQ, SFR1, SFRP1, SGK1, SGO1, SGO2, SH3GL1, SHB, SHC1, SHMT1, SIAE, SIAH2, SIM1, SIM2, SIN3A, SIX2, SIX3, SKA2,
SKA3, SKAP2, SKIDA1, SKP2, SLC10A1, SLC10A3, SLC10A7, SLC12A9, SLC17A7, SLC17A9, SLC22A20P, SLC23A3, SLC25A1, SLC25A15, SLC25A40, SLC25A45, SLC26A2, SLC29A1, SLC30A6, SLC32A1, SLC34A3, SLC35B2, SLC35E1, SLC38A2, SLC38A4,
SLC39A2, SLC39A5, SLC44A1, SLC49A4, SLC4A9, SLC7A3, SLC9A8, SLITRK5, SMARCD2, SMC2, SMC4, SMC5, SMC6, SMDT1, SMG1, SMG5, SMG8, SMIM15, SMNDC1, SMPD4, SMTNL1, SMYD1, SNAPC2, SNHG3, SNN,
SNORD32A, SNORD33, SNORD34, SNORD35A, SNORD35B, SNORD61, SNORD82, SNRNP35, SNRNP48, SNRNP70, SNRPA, SNRPD3, SNRPG, SNTB2, SNX11, SNX15, SNX2, SOAT2, SON, SORBS3, SOS1, SOX12, SOX15, SOX2, SP1,
SP9, SPAST, SPC25, SPIN1, SPINT2, SPMAP1, SPP1, SPRED1, SPRED2, SPRY2, SPSB1, SPSB2, SPTBN1, SPTLC2, SRCAP, SRFBP1, SRGAP2, SRM, SRRT, SRSF11, SRSF5, SRSF7, SSBP1, SSBP3, SSC4D,
SSC5D, STAB1, STAP2, STARD4, STAT6, STC2, STIM1, STK38, STMN2, STOML1, STPG3, STRA8, STRAP, STRN4, STX5, STYK1, SUCLG1, SUGCT, SUGT1, SULT2B1, SUPT6H, SVIL, SWSAP1, SYCP3, SYF2,
SYNGAP1, SYNGR1, SYNPO2L, SYT7, SYVN1, TAF12, TAF13, TAF6L, TAF8, TAF9, TARS1, TBC1D8, TBL1XR1, TBL2, TBX1, TCAM1P, TCEANC2, TCF4, TCP1, TDP1, TENM4, TERF1, TESK2, TEX11, TFAP2C,
TFAP4, TFB1M, TFDP1, TGIF1, THAP11, THSD1, TICRR, TIGD3, TIMCC, TIMM17B, TIMM44, TIMM9, TIPRL, TK1, TLCD1, TLCD3A, TLE3, TM7SF2, TM7SF3, TM9SF2, TM9SF4, TMC2, TMC4, TMED10, TMED2,
TMEM102, TMEM107, TMEM121B, TMEM126B, TMEM131, TMEM143, TMEM161B, TMEM167B, TMEM168, TMEM170A, TMEM177, TMEM203, TMEM219, TMEM222, TMEM230, TMEM253, TMEM39A, TMEM41B, TMEM43, TMEM50A, TMEM59, TMEM59L, TMEM67, TMEM69, TMEM79,
TMEM87A, TMEM91, TMEM97, TMPO, TMX2, TNFAIP1, TNIK, TNKS2, TNNC2, TNPO1, TNPO2, TNRC18, TOMM40, TOP2A, TOP3B, TOX4, TP53, TPI1, TPM4, TPRN, TPX2, TRAF4, TRAF7, TRAPPC1, TRAPPC13,
TRAPPC14, TRAPPC4, TRC-GCA7-1, TRDMT1, TRIB1, TRIB3, TRIM13, TRIM2, TRIM23, TRIM28, TRIM41, TRIM45, TRIM68, TRIM7, TRIP6, TRIR, TRIT1, TRK-CTT7-1, TRM-CAT4-3, TRMT10A, TRMT10C, TRMT13, TRNAA-AGC, TRNAA-UGC, TRNAD-GUC,
TRNAE-CUC, TRNAG-GCC, TRNAG-UCC, TRNAI-AAU, TRNAI-UAU, TRNAK-UUU, TRNAL-UAG, TRNAN-GUU, TRNAP-CGG, TRNAP-UGG, TRNAQ-UUG, TRNAR-ACG, TRNAR-CCU, TRNAR-UCG, TRNAR-UCU, TRNAS-AGA, TRNAS-CGA, TRNAS-GCU, TRNAS-UGA, TRNAT-AGU, TRNAT-UGU, TRNAV-AAC, TRNAW-CCA, TRNAY-GUA, TRNT1,
TROAP, TRQ-CTG3-1, TRV-CAC5-1, TSACC, TSC22D1, TSC22D2, TSEN34, TSGA10, TSHZ2, TSPAN31, TSPAN9, TSR2, TTC19, TTC27, TTC9B, TTC9C, TTR, TUBA1A, TUBA1B, TUBB, TUBB2B, TUBB4B, TULP3, TUSC2, TUT1,
TWF2, TXLNA, TXNDC11, TXNDC12, TXNIP, TXNL4A, TYW2, UBA3, UBAC2, UBALD1, UBALD2, UBAP1, UBAP2L, UBB, UBC, UBE2B, UBE2C, UBE2L3, UBE2L6, UBE2M, UBL3, UBL4A, UBP1, UBR3, UBR5,
UBR7, UCK2, UCP2, UCP3, UGGT2, UHRF2, UIMC1, UNC13D, UNCX, UNG, UNK, UPB1, UPF3B, UQCC3, URI1, USP1, USP10, USP16, USP2, USP28, USP3, USP30, USP31, USP33, USP37,
USP4, USP5, USP6NL, UTF1, UTP25, UTP4, VARS1, VCP, VDAC1, VEGFB, VIPAS39, VPREB1, VPS25, VPS29, VPS33B, VPS36, VPS37D, VPS51, VWA1, VWA5B2, WBP2, WDR12, WDR13, WDR37, WDR38,
WDR4, WDR47, WDR70, WDR74, WDR82, WEE1, WNK1, WNK4, WRAP53, WSB2, WWOX, XKR5, XPO5, XRN2, YAE1, YIPF6, YTHDC2, YTHDF3, YWHAG, ZBED4, ZBTB11, ZBTB7B, ZBTB8A, ZC2HC1C, ZC3H10,
ZCCHC8, ZCWPW1, ZDHHC18, ZDHHC20, ZDHHC4, ZDHHC5, ZEB2, ZFAND2B, ZFHX2, ZFP28, ZFP36, ZFP36L1, ZFP42, ZFP57, ZFPM2, ZFR, ZFYVE26, ZG16, ZIC1, ZIC2, ZIC4, ZIC5, ZMAT3, ZMIZ1, ZMIZ2,
ZMYM1, ZMYM3, ZNF143, ZNF184, ZNF205, ZNF207, ZNF219, ZNF250, ZNF260, ZNF274, ZNF286A, ZNF3, ZNF341, ZNF346, ZNF397, ZNF420, ZNF428, ZNF445, ZNF471, ZNF565, ZNF566, ZNF580, ZNF585A, ZNF608, ZNF616,
ZNF628, ZNF689, ZNF7, ZNF704, ZNF740, ZNF830, ZNF839, ZNFX1, ZNHIT2, ZPBP2, ZSCAN10, ZSCAN25, ZSWIM7
